Set: pp2a
Species: Homo sapiens
Database: Harmonizome dataset Phosphosite Textmining Biological Term Annotations
Set type: biological term
Association: protein-biological term associations by occurrence of biological term in abstracts of publications describing phosphosite on protein
Measurement: association by text-mining

Genes (181):
ACACA ADCY8 ADD1 AICDA AKT1 AKT1S1 ALDH1L1 ANXA1 AP2M1 AR ARRB1 ATF1 ATM ATP1A1 ATR ATXN1 AURKA AURKB BAD BAX BCL2 BCL2L1 BLVRA BRCA1 BUB1B
CABP4 CACNA1C CACNB2 CALM1 CAMK2A CAMK2B CAMK4 CARHSP1 CCND3 CDCA2 CDK1 CDK2 CDK9 CDKN1B CENPA CHEK1 CHEK2 CKM CPLX2 CREB1 CRTC2 CSF1R CTNNB1 DAPK1 DOCK6
EGFR EIF2B5 EIF2S1 EIF4B EIF4EBP1 ELF1 ESR1 FMR1 FOXO1 FOXO3 GABRB3 GOLGA2 GRIA1 GRIN1 GRIN2B GRM3 GSK3A GSK3B H2AC13 H2AX H3C1 HDAC4 HMGB1 IKBKB IKBKG
IL6ST IRS1 ITGA3 ITGB1 ITPR1 JUN KRT18 KRT19 KRT20 KRT8 MAP2K1 MAP2K2 MAP2K3 MAP3K3 MAP3K7 MAP4 MAP4K3 MAPK1 MAPK14 MAPK15 MAPK3 MAPK8 MAPT MARCKS MDM2
MET MID1 MYC MYL12B NCOA3 NEDD9 NFKBIA NOS1 NOS3 NR3C1 PACS1 PAK1 PDE3B PDE4D PFKFB2 PFN1 PLCL1 PLN POLR2A PPARA PPM1A PPP1CA PPP1R12A PPP1R14D PPP1R1A
PPP1R1B PPP2CA PPP2R5A PPP2R5B PPP2R5C PPP2R5D PRKAA1 PRKAB1 PRKACA PRKCA PRKCB PRKCD PRKCE PRKCZ PTEN PTPN7 PTPRA PTPRC RACK1 RAF1 RALA RB1 RBL2 RPA2 RPS3
RPS6 RPS6KB1 RYR2 SET SGO1 SHC1 SIK1 SLC9A3 SMC1A SNCA SP1 SPHK1 SPRY2 SRC STAG2 STAT1 STAT3 STAT5A STAT5B STK11 STK24 STOML2 SULT4A1 SYN1 TH
TP53 TRAF2 TUBB TUBB3 VIM YAP1
